# CD4+ T cell, Peripheral blood, Leukemia

Organism: Mus musculus
Source: CellMarker 2.0
Tissue: Peripheral blood
Condition: Leukemia

Marker genes (1):
- Cd4 (CD4 antigen): experiment (PMID 35367518)

Cell Ontology: CL:0000624
Papers: Tumor-derived extracellular vesicles induce invalid cytokine release and exhaustion of CD19 CAR-T Cells. Cancer letters 2022 (PMID 35367518)
